Transcription factor: Suz12 (SUZ12 polycomb repressive complex 2 subunit) (part 5 of 5)
Species: Mus musculus
Database: TFLink, small- and large-scale evidence

Targets, continued:
Gm13274, S1pr2, Pml, Tiam2, Dmrt2, H2-T3, Krt81, Psap, Zrsr2, Adamts4, Ihh, Dclre1a, Rfc2, Zfp574, Fubp3, Col17a1, Papss2, Rprd1a, Cilp, Bambi, Nr1d2, Ccdc185, Cntn4, Pbld1, Angptl3,
Vrtn, Maf, Mdm4, 2700049A03Rik, Lsm1, G430095P16Rik, Faf2, Foxe1, Tmie, Zfp385b, Vezt, Sowahd, Epg5, Tmem164, Cyb561a3, Rab3ip, Csmd3, Cul5, Alg10, Gna14, Septin8, Heatr6, Rufy4, Apoh, Clock,
Cuzd1, Potefam1, Sh3glb2, Tubb3, Lcor, Qpct, Mrps23, Selenoi, Gm6899, Trim29, Ubxn10, Stard10, Praf2, Mapk10, Cd274, Abhd15, Dynlrb2, Tmem185b, Tcf19, Insig1, Satb1, Phf11c, Prkar2b, Trpm6, Hkdc1,
Atf6b, Cyp4x1, Cpsf2, Nutf2, Wfdc10, Prm2, Gm14412, Taok1, Gm3558, Tmem168, Zfp788, Rgs3, Pus7, Gm10778, Sephs1, Slc39a11, Cwh43, Hhip, Gh, Elovl1, Rnf220, Fgfbp1, Cd99l2, Wnk1, Gm7008,
Tmsb15b1, Atxn1l, Fbxo3, Hmcn1, Adss2, Gm11042, Tmem170b, Akr7a5, Vps8, Eogt, Supt20, Ubap2l, Gpr137c, L3mbtl1, Trmt44, Pdcd6, Pcgf5, Il3ra, Dagla, Gpc2, Trim8, Lax1, Pnck, Tdrd5, Myod1,
Mfn1, Usp35, Rnf150, Zik1, Gtf2h4, Pcdh1, Krt4, Klhl15, Mmachc, Egln2, Rbm48, Rnf4, Sh2d5, Ppp2r5a, Spry2, Thoc7, Sult6b1, Kmt2a, Tmem38a, Rnf31, Calcoco2, Ttll7, Slc49a3, Sertad1, Cenpp,
Mageb3, Trim80, Zfp362, Ifna11, Lama2, Etfb, Nav3, Lpcat1, Mettl6, Ube2o, Sir2l1, Vwa8, Lemd1, Usf2, Slc6a20b, Map2, Wnt2b, Actr2, Thyn1, Nherf2, Sox5, Tm2d1, Ptk2b, Stk32a, Lrrc17,
H1f7, Smpd1, Tdrd1, Ly86, Bcl7a, Rack1, Sfxn5, Ms4a6b, Krt17, Gask1a, Harbi1, C2cd2l, Slc14a1, Cimip2a, Tmem200c, Znfx1, Rps3a1, Pitpnb, Ric3, Bag3, Qrfpr, Diras2, Afap1, Ovca2, Idi1,
Ireb2, Csnk2a2, Etfa, Grid2ip, Tbc1d10b, Cmtm5, Gp1ba, Zfp39, Ripk3, Gucy1a2, Ampd2, Slc26a10, Caap1, Pkd1, Cdc50b, Crybb2, Fnbp4, Pcdhac2, Ruvbl2, S100b, Gpr50, Tph1, Rab24, Hoxd12, Slc6a11,
Cox16, Tspan9, Lrfn2, Acsl5, Plat, Cdk5rap3, Atp13a4, Sox17, Eml6, Vwa5b1, Icmt, Clec4a3, Gm17606, Rad18, Ppp1r26, Sack1g, Dhx16, Loxhd1, Commd7, Cbx1, E130114P18Rik, Pcdh9, Lrrfip2, Sox13, Sntb1,
Gm29427, Scrt2, Marchf3, Pigo, Derl3, Htr1d, Adam1b, Lrrc2, Vezf1, Stxbp5l, Ptrh2, Dusp28, Oxa1l, Ttc39b, Rasal3, Epsti1, Timm8b, Dus4l, Prkar1a, Mzt2, Tssc4, Adam10, Ch25h, Selenof, Mei4,
Myo18b, Scrt1, Mgl2, Pkd2, Tmem8b, Myt1l, Slc4a4, Gde1, Mtss1, Ide, Bloc1s1, Ccpg1, Pappa, Ccdc88a, Trdv4, Tdpoz4, Amfr, Eya2, Incenp, S100a2, Ddit3, Zfp758, Set, Gm8206, Gm42420,
Rpl30, Arhgef16, Litaf, Bad, Pcnx2, Or10am5, Gypc, Gpx2, Pcdh10, Sipa1, Alg9, Pias4, Xrcc4, Supt5, Ankfy1, Eppin, Abcg5, Nudcd2, Dnajc9, Fcrlb, Tmcc3, Gask1b, Luc7l2, Dtnbp1, Elovl4,
Prrt3, Otos, Il1rap, Usp16, Slc11a1, Nlrp5, Pnma1, Pde6g, Arhgap42, Zfp882, 4930595D18Rik, Actg2, Lgals12, Entpd7, Trabd2b, Kcnh5, Inpp1, Kremen2, Adat2, Treml6, Syt15, Cd2bp2, H2ac22, Ssrp1, Agpat3,
Hadh, Nkd1, Tnni1, Mertk, Prdm6, Rtel1, Mga, Crygd, Sdk2, H2-Ob, Tceal9, Phyh, Ceacam10, Zfp819, Jcad, Ppp1r42, C2cd2, Tsr1, Tube1, Cimap1b, Gimap7, Tmem63a, Ascc1, Erc2, Stpg3,
Scn3a, Agmat, Tkfc, Naf1, Pstk, Wfdc12, Tm2d2, Rpl8, Utp25, Sh3yl1, Hbq1b, Grik4, Sp8, 2900092C05Rik, Hat1, Drp2, Ngef, Cntn1, Fam98a, Or4a79, Dazl, Arhgef17, Coro6, Nceh1, Rassf4,
Fndc3c1, Fcgbp, Ninj2, Cpox, Zbtb16, Cfap69, Ugt1a10, Cfap263, Hivep2, Rasgrf1, Ss18l1, Sh2d3c, Pcdhga2, Gpr107, Eif5b, Strn, Ndufs8, Smim13, Snta1, Raf1, Majin, Aldoart2, Kcnj11, Etnppl, Nqo1,
Tlcd1, Ggta1, Bean1, Alox12, Scamp1, Mrpl42, Nr1d1, Folh1, Tex10, Nexn, Lrp1b, Il12rb2, Nln, Kcnc2, Vps37c, Nudt12, Birc5, Plekhm1, Sptssb, Dop1a, Ccser2, H2-T13, Rims4, Pepf, Angpt2,
Klk7, Prss12, E2f8, Pax6, Fgf11, Hdgf, Eme2, Rab20, Sgce, Epb41l3, Arhgap29, Camp, Cebpe, Bag2, Fbxl3, Ryr1, Serpini1, Dnajc19, Fam47e, Atp1b3, Rhou, Lsamp, Sema6d, Rnf5, Gm20431,
Nat8f3, Cd47, 4930519G04Rik, Gemin2, Fbxw19, Grpel2, Lingo1, Chd9, Art5, Tgif2, Lars2, Vcam1, Cacna1h, Eif2b2, Qsox1, Gm12830, Zbp1, Stard9, Slc75a1, Spink4, Acot4, Trap1, Kcnv1, Gm10837, Bmpr1b,
Osbpl9, Scand1, Nfyc, Reps1, Gsto1, Prss34, Mnat1, Atxn7l3, Pamr1, Psme4, Kdelr2, Zfp709, Prkn, Gbe1, Gpsm2, Cmip, Pttg1ip, Unc45b, Rps17, Wdr75, Dcps, Meaf6, Gpa33, Rnf126, Dpy30,
Utp6, Mllt3, St3gal1, Dnajb4, Fam149a, Rnf135, Vat1, Myl2, Auts2, Ptma, Dkk1, Clcnkb, Hivep1, Adcyap1, AW554918, Hectd3, Arl4a, Sepsecs, Ppan, Fam216a, Synm, Tom1l2, Vat1l, Grpr, Sumf2,
Nmur1, Crebzf, Ppp1r16b, Fem1al, Mospd3, Tmem217b, Inpp5e, Zfp994, Clptm1, Strn3, Erc1, Sars2, Cdhr5, Pla2g7, Trim26, Ubr2, Colec11, Aurkc, Tlr2, Slc6a13, Gpam, Taf10, Mybpc3, Arhgef11, Rarb,
Marchf9, Zfp593os, Pdf, Sars1, Tex38, Slc27a3, Gm20517, Fbxo36, Nme6, Slc18b1, Twf1, Ankrd9, Fezf2, Opa1, Erp29, Adamts14, Mrpl34, Kpna2, Oat, Cnih2, Scin, Dcaf15, Gm867, Tbk1, Cimap1d,
Gjc2, Cst3, Arl2, Ak4, Zscan22, Inhca, Clk3, Tafa3, Gar1, Jph2, Slc16a11, Mrap2, Lzts3, Slc35a3, Creb3, Fjx1, Kit, Tmem247, Marchf8, Fam222a, Rbm41, Npw, Cep170, Paqr5, Smagp,
Msx1, Hormad1, Zfp839, Pcdhb15, Hoxb5, Scaf8, Homer2, Tmeff1, Cdc14b, Minar1, Pofut1, Ajm1, Fam161a, Ly6d, Zdhhc20, Psmd13, Cdca5, Naalad2, 9430015G10Rik, Vax2, Abtb1, Bcor, Ppp1r15a, Scaf4, Gm5414,
Dnhd1, Wbp2, Mplkip, Ncf2, Cyb5a, Amer3, Hoxa11, Dab2, Cnot11, Pitx1, B3gnt7, Mycbpap, Spib, Drgx, Iah1, Anapc4, Vegfc, Gpr62, Sema7a, Taf3, Boc, Ect2l, H2-M3, Clnk, Mknk1,
Oga, Arhgap44, Gsg1, Cd55b, Vamp3, Gorasp1, Atp5me, Thy1, Pcgf3, Gpnmb, Alkbh4, Vopp1, Plekhm3, Mmp8, Foxk1, Tmem177, Ypel2, Tvp23b, Pdk1, Ackr1, Rtn4rl2, Htra3, Pyroxd1, Bdh1, Dpy19l4,
Ly75, Ogdhl, Eef1akmt1, Ccr4, Fhip1b, Gm27029, Abcd4, Nol3, Foxs1, Anxa8, Lmnb1, Stam2, Hoxb13, Eif2ak1, Gm9903, Gm10644, Snrpg, Isg20l2, Coq2, Lrp12, Jpt1, Cacna1f, Sgpl1, Elp3, Cela1,
Rpl19, Pus7l, Prag1, Atg9a, Vps26b, Oas2, Bcl11a, Efna3, Ngdn, Rps15, Grin2a, Pm20d1, Nploc4, Pbx3, Mmaa, Dapl1, Fbxo25, Pogk, Hsf5, Dexi, Cldn5, Cbx5, Grk6, Usp29, Slc25a38,
Erich3, Lztr1, Ints3, Mfsd2a, H1f2, Mapre1, Bicd2, Nr2e3, Tprkb, Tcf15, Ablim2, Atp5f1d, Eri3, Sec14l5, Hmga2, Septin12, Klk8, Adgrg5, Col13a1, Isoc1, Scel, Dcdc2c, Or52n4, Utp4, Or13c7b,
Abcg1, Arg1, Ythdc1, Hepacam2, Armh4, Best3, Abhd16b, Polr2c, Bri3, Abhd11, Zfp40, Kcnt2, Arl6ip5, Speer4c2, Cnnm2, Mid1ip1, Lrrc72, Rab3b, Osbpl3, Fam229b, S1pr3, Ccdc93, Terf1, Aptx, Gak,
Ss18, Capn8, Glrx2, Fgd3, Polr2l, Dgat1, Wipi2, Lcp2, Elavl2, Kcnmb1, Taf4b, Igsf8, Gstp1, Plekhh3, Rad50, Mief2, Dnah9, Caskin1, Vamp8, Matr3, Thada, Trim71, Ube2d2b, Ehd1, Bsx,
D16Ertd472e, Rpp25, Acox3, Gcsh, Rbx1, Rps6kb2, Wdsub1, Aida, Tssk6, Pdcd11, Il31, Pdzk1, Acadl, Esyt3, Ntf3, Serpinb6e, Nlgn3, Irf4, Krt33a, Pcdh7, Osr1, Ifnar2, Slc25a27, Dpysl5, Atg2b,
E130116L18Rik, Gm3604, Slfn5, Pheta1, Muc20, Tnfsf13b, Prex1, Puf60, Il6, Piezo1, Itgb3bp, Atat1, Dmrta1, Spdye4a, Ccdc163, Nkx2-1, Rbm47, Dmap1, Emp1, Rftn1, Mtcl1, Rasa1, Stx3, Spef2, Pdgfra,
Fmr1nb, Ppp2r2c, 3300002I08Rik, Ptchd4, Btg3, Cysrt1, Hyal4, Ube2r2, Pyy, Laptm4a, Capza2, Cdc42bpg, Phf8, Btf3, Six4, Col14a1, Rint1, Mrps18b, Fam20c, Tent5b, Dnmt3l, Clec4a1, Atp8b4, Snrpa, Triml1,
Cers6, Gpn2, Lmx1a, Iqschfp, Ogfrl1, Eif4g1, Pitpnc1, Ubl7, Zfp956, Prelid1, Plekhf2, Sla2, Homez, Pdxdc1, Hspb9, Rpl10, Ino80e, Aqp2, Ppfibp1, Srr, Hoxc9, Snapc1, Odad3, Chrna1, Cdh18,
B3gat1, Cd81, Dlgap2, Ifi44l, Rimbp2, Ncan, Pla2g6, P2ry12, Tmem151b, Rpgr, Sucnr1, Bbx, Eid2, Col19a1, Col15a1, Dpp6, Efcab11, Cybc1, Hesx1, Tcam1, Polr1d, Cds2, Lrrc61, Vrk2, Dcaf12,
Chchd3, Cacng6, Slc38a8, Lyn, Hlf, Cfap126, Spaca3, Smim24, Kmt5a, Ush2a, Cap2, Nell1, Xpo6, Cbx7, Ciao2b, Tmem89, Nectin3, Plcxd2, Plxnd1, Slc25a1, Rasal2, Apex1, Dap3, Ttc14, Ctsg,
Lime1, Slc9a1, Evx2, Smim30, Psmb3, Tyrobp, Astl, Lrp4, Cyp26a1, Gm5622, Ada, D2hgdh, Phb2, Ddx10, Ube3c, Ap2s1, Nckipsd, Nadsyn1, Tango2, Nnt, Tnfsf10, Ppp1r3g, Phactr4, Prr11, Lcp1,
Helq, Stim1, Ubp1, Gm3625, Pou3f3, Pea15a, Gm43191, Zswim5, Gpatch4, Slitrk4, Acsbg1, Shc4, Gm10718, Acyp2, Olfml2a, Leng9, Ren1, Fam120b, Bfsp1, Adck2, Cib1, Krtap6-2, Cacng8, Pygo2, Hus1,
Dock10, Or2r2, Rax, Psmc3, Blnk, Gm20695, Arhgef39, Ypel4, Ttf1, Pttg1ip2, Nampt, Adam22, Tmem135, Slc25a19, Smyd3, Tstd2, Exoc4, Cbl, Zswim6, Styx, Stx6, Cdh5, Birc2, Pknox2, Ly6m,
Echs1, Zcchc9, Klhl34, Tmem25, Dok2, Naxe, Trub1, Nrip1, Luzp1, Mmd2, Atf7, Tbx2, Usf1, Spats2, Skic3, Capn12, Serpinb5, Hook1, Irx2, AY074887, Slc25a28, Nlgn2, Adnp, Tceanc2, Gabpb2,
Zfp142, Peak1, Nr0b1, Qpctl, Mns1, Herpud1, Sparc, Gm20481, Apoc1, Sdhaf4, Pde1b, Mtnap1, Efna5, Rap1gap2, Metap1d, B4galt7, Il33, Coa5, Lgals7, Kif15, Serf2, Plag1, Lipt2, Alox12e, Atrn,
Entpd5, Eif3f, Mstn, Ano9, Mdh2, Lsm8, Crkl, Pank1, Tmem62, Lrrc42, H2bc1, Havcr2, Ampd3, Mkrn2, Zfp24, Tmsb4x, Gprasp1, Fcna, Paics, Rcn1, Syt9, Mims1, Syap1, Miip, Sox10,
Asic1, Coa4, Gngt2, Zfp358, Zfp629, Dnajc24, Meak7, Prr23a1, Fdps, Ankrd50, Kctd9, Dennd5b, Krtap5-4, Or13c7c, Tradd, Bok, Cadm3, Mybph, Ilrun, Gm9958, Fbxo10, Pnn, Pdhb, Hhex, Hif3a,
Dedd2, Txnl4b, Rhod, 6820408C15Rik, Rspo4, St8sia1, Kif19a, Cables1, Or4b1b, Zfp763, Gnao1, Plpp1, Clrn2, Rab18, Isg20, Smurf1, Gm10382, Mgat5, Pim2, Socs3, Cpa6, Slc25a39, Ptms, Inka2, Ice1,
Ddx1, Ifi27, Klhl12, Sqle, Mx2, Usp11, Lemd3, Syt8, Prrt1b, Adgrf4, Oxtr, Ncf1, Atpaf1, Hyal3, Unc5d, Zfp292, Snu13, Tecpr1, Tnnc2, Anxa6, Kbtbd4, Pmaip1, Cdadc1, Pnmt, Prss51,
Pllp, Tbc1d22b, Sfn, Gas7, Rcor1, Fam124b, Pkp1, Ccny, Pacrg, Sptb, Plxdc1, Mpnd, Tyw5, Mocos, Hrct1, Cpa2, Gm28539, Arfip1, Ripk2, Gm14180, Enah, Mtap, Zfp667, Cldn7, Adamtsl1,
Dxo, Ppp1r2, Pip5k1b, Emx1, Adam5, Nit2, Atp6v0e, Gk5, Dctn2, Cyp2d22, Nup43, Yy2, Wbp1l, Cdc42, Ndufb10, Pde8a, Mob1b, Asah1, Myoz1, Ccdc24, Rabggta, Rnf144a, Fbxo40, Siglec15, Mak,
Repin1, Mbtd1, Cnp, Ercc6, Tmem216, Gm17617, Ier5l, Atf5, Teddm2, Muc4, Rbfox3, Pcdh18, Ppp1r12c, Gng12, Ppih, Or1ad1, Slc7a8, Plrg1, Ptpro, Cd63, Actn3, Utrn, Zc3hav1l, Ghr, Gmeb2,
Ntn4, Ccdc85b, Pla2g2d, Kash5, Srsf11, Frmd4b, Six2, Egfr, Sord, Bola1, Wwp1, Gstcd, Acss2, Ewsr1, Mylpf, Med20, Samd4, Fbxw10, Gpr15lg, Perp, Pam, Plekha3, Vwa7, Capza1, Letmd1,
Ube2v2, C2cd4a, Ptpn12, Cog6, Casz1, Ldlrad4, Rmnd5b, Spidr, Serpina3i, Pet117, Slc4a1ap, Coro1b, Ldc1, Iqcf6, Csf2ra, Mtnd5, Lenep, Ptges, Uvrag, Nr4a1, 5730596B20Rik, Bmpr1a, Cnppd1, Eif4g3, Slc38a2,
Gstz1, Tpx2, Fsd1, Acsf2, Hsf4, Srpk2, Gm57858, Patl2, Gulp1, Fbh1, Fbxo6, Begain, Nid1, Yeats2, Lta4h, Or1j12, Pdzrn3, Ap4s1, Glb1l, 1700067P10Rik, Arl1, Lbx2, Kcnab3, Zbtb9, Hadhb,
Rbm15, Prtg, Aknad1, Klra1, Cyp27a1, Megf10, Ccdc191, Eed, Eif4e2, Shcbp1l, Tpm2, Gm10153, Megf11, Dek, Ghrhr, Rita1, Eif4b, Slc16a5, Fer1l6, Adamts15, Nsg2, Tmf1, Tusc2, Rem1, Eif1,
Crybg2, Ccr10, Tekt5, Mvd, Myo1d, Entr1, Pcdh12, Spz1, Pex14, Tnpo1, Nusap1, Tm6sf2, Eif3e, Atg16l2, Fkbp1a, Tsen2, Arfgap2, Reep5, Rbck1, Fam90a1b, Idua, Nmd3, Irag2, Zfp658, Spg11,
Nolc1, Apol10b, Id3, Leo1, Bola3, Zfp414, Gfod1, Mtfp1, Acadm, Cabyr, Prcd, Tlcd5, Pds5b, Vsir, Cenpq, Amn, Cdc26, P2rx2, Asb13, Srrm4, Ppp2cb, Adcy1, Tmem268, Rwdd4a, 1810062G17Rik,
Adora1, Rnf144b, Cxcl5, Mllt6, Ppm1j, Ldb2, Lin54, Trdv2-2, Tmem38b, Cdc45, Cox5b, Epn3, C1d, Rrp12, Arv1, Tasp1, Cyp7b1, Kcna3, Psme3, Kcnn4, Sarnp, Large2, Cox4i1, Zbtb7c, Ctxn3,
Ptpn7, Adad1, Bicdl2, Sap30l, Spdl1, Tmem50a, Psrc1, Prkcd, Gm49342, Igflr1, Mt1, Vps4b, Gabra1, Gan, Coil, Tmem115, Itga3, Eif4a3, Klhl10, Atp6v0c, P2rx1, Dlx2, Neurog3, Mtnr1b, Slc6a14,
Rhbdd3, Trim32, Mc4r, Spata6, Mrgprf, Traj4, Cpt1a, Bicd1, Adcyap1r1, Asb16, Fance, Prr5, Tet1, Apol6, Tmem175, Tmem37, Unc13c, Krabd3, Nemp2, Ubald2, Zfp558, Zfp998, Glipr1l2, Sostdc1, Trbj2-2,
Pdlim2, Wsb1, Eif3m, Chka, Nt5c1a, Plau, Pqbp1, Nt5c, P3h1, Gss, Fbxl2, Arglu1, Zdhhc8, Ccdc124, Mthfd2, Ppp2r2b, H2-M10.1, Epx, Rab40b, Mtg1, Tbc1d15, Krt15, Rpl27, Naglu, Cgrrf1,
Tyw1, Cox5b-ps, Acp7, Cck, Smim19, Apobec2, Zpr1, Rbp4, Etv6, Zfp984, Mmp12, Phlda3, Pou6f1, Mtmr3, Chchd7, Rnf122, Ctnna2, Ubap1, Smim5, Cntln, Ugp2, Nudt16, Enho, B3galnt1, Mpz,
Sv2a, BC025920, Adar, Zfp941, Crem, Scaf1, Iscu, Fstl4, Pitpnm1, Pla2g4e, Rfx5, Bcat2, Rplp2, Serpina9, Plgrkt, Wdr74, Pax5, Phf14, Cd7, St8sia2, Fam120a, Gnas, Pde4c, Ncapg, Sertad2,
Dlg2, Etaa1, Ca3, Ift38, Prmt8, Fbxo9, Rab9, B3galt6, Ak6, Adamts17, Muc1, Zxdc, Gm11444, Usp53, Cyp51, Pcbp2, Scrn2, Pou2f1, Rtn4ip1, Cyp3a16, Smox, Ago4, Gatd3a, Nbr1, Lsg1,
Rcn2, Npat, Adamts19, Vstm2a, Cxcl12, Kctd20, Cfap74, Cdkn2b, Kirrel3, Rsph4a, Ublcp1, Fastkd5, Pcdha5, Ptgs1, Orai1, C1ql1, S1pr4, Csde1, Foxl1, Rpl26, Nhp2, Tnfrsf4, Elp6, Trex1, Or5ac25,
Ctnnb1, Rgs7bp, Rbbp8, Ankrd33, Nudcd1, Styxl1, Arhgef12, Ncln, Vwa1, Galnt1, Gkap1, Ppm1k, Trbv17, Usp31, Gkn1, Adm, Ptges2, Helb, Trim47, Afp, Trav13-5, Immp1l, Baiap2l1, Foxd1, Or1x2,
Srbd1, Arhgef28, Cdk19, Sil1, Iglon5, Samtor, Fech, Coq10b, Acsl6, Aaas, Ripk4, Sel1l3, Rph3al, Ndrg2, Rnf40, Trmt61a, Aox1, Parp10, Oxct2a, Cd1d1, Mtus1, Smim33, Mitd1, Calb1, Lyrm2,
Mamdc2, Phldb3, Hs3st3a1, Pttg1, Slc25a30, Pianp, Shprh, 1700001O22Rik, As3mt, Csf2rb2, Nxph2, Aox3, H3c1, Tmem229b, Cd9, Rnf130, Tma7, Cldn24, Xpr1, 4930553M12Rik, Zfp597, Sanbr, Sult2b1, Ptpn6, Ltf,
Mbnl2, Htr6, Rnf208, Smad9, Arsk, Slco2b1, Cmtm3, Plaat1, Lrrc15, Gpat2, Nbas, Alx4, Nxpe3, Aak1, Ppp1r3f, Ndufs7, Ccdc127, Rfng, Tasor, Alg3, Foxd4, Adcy3, Rpl15, Slc7a6, Zfp507,
Mapk12, Galnt15, Mindy2, Morc2b, Dtx3l, Cptp, Mgme1, Hydin, Hepacam, Cdipt, Sertm1, Ift80, Pwwp2b, Akt2, Mrps18a, Snap23, Prickle3, Oprk1, Shisal2b, Pnma2, Atp2b3, Tspyl5, Cenpc1, Metrn, Gabbr2,
Kcnj9, Prkcz, Hmbox1, Gm6658, Cinp, Adamts12, Thbs4, Vamp4, Pla2g4a, Samd8, Lag3, Rsad1, Mgll, Slain2, Depdc7, Mycbp, Gadl1, Ost4, 2010315B03Rik, Calm2, Acacb, Cdx2, Zc3h7a, Rbfox2, Ribc2,
Pnpla6, Hcfc2, Slirp, Ndufb5, Zfp273, Cspp1, Rgs17, Ung, Kctd10, Elmod3, Adra2b, Cav2, Adgrf3, Pcyt2, Prss35, Polr2e, A630001G21Rik, Cnksr3, Rexo5, Prc1, Cpsf4, BC016579, Gpc5, Tnfaip8l2, Pkhd1,
Myh9, Commd1b, Ddx24, Rbm28, Minpp1, Cdpf1, Nsmce1, Rab29, Hnrnpab, Gpr153, Tmem42, Rpl21, Gm1553, Syt12, Tex14, Plcg1, Zgrf1, Rpl7a, Ptgds, Ndst3, Tnfrsf22, Atp1a3, Hmgn3, Irx5, Hspa5,
Rce1, Inpp5b, Rxfp2, Lpcat2, Mesd, Med8, Dolk, Rpl34, Zc3h12a, Ect2, Pitpnm3, Anp32a, Gpr68, Lcorl, Them4, Plcb3, Cdc42ep3, Nfx1, Raph1, Shisa7, Pbld2, Hspa13, Mical2, Ldb3, Wdr45b,
Cdc42ep4, Eif3i, Gm21886, Shroom4, Dmrtc2, Strip2, Sun2, Tmem123, Yeats4, Zfp213, Nxt1, Zfp185, Dnajc6, Prr14, Gp5, Pm20d2, Adgrf5, Tmpo, Pheta2, Bltp1, Pou2f2, Zbtb8os, Synpo, Trpm5, Exoc6b,
Ivns1abp, Tmed9, Mrps18c, Plin2, Xylt1, Tnf, Arfrp1, Prrt4, Ube2m, Fitm2, Tspo2, Exosc10, Wee1, Elovl2, Ces1f, Chic1, Slc22a4, Tatdn3, Pop5, Sptbn1, Zglp1, Cbr1b, Srrm1, Zfp114, Spock1,
Ffar4, Egln3, 1700128F08Rik, Nfkb2, Rnf215, Fam110a, Pou4f3, Stc1, Elmod1, Eps8, Cops9, Col20a1, Usf3, Cox10, Fosl1, Exog, Ficd, Cryab, Med26, Zfand4, Cct6b, Bst2, Arl16, Tbc1d14, Ate1,
Rbm4b, Foxc1, Npsr1, Slc25a40, Pgr, Snhg11, Spmip11, Coq6, Atp13a1, Dbndd1, Abcc2, Zbtb37, S100a4, Tmem242, Necap1, Sez6l, Sftpa1, Ltbr, Sgsm3, Zfp963, Slc4a3, Snip1, Rab36, Cycs, Dars2,
Proser2, Tiprl, Ercc6l2, Setmar, Cacna1e, Ctso, Mycbp2, Prss23, Slc37a1, Nphs2, Stxbp1, Lcn10, Rcan1, Or4f47, Cpne4, Stom, Fezf1, Epn1, Doc2b, Arrdc5, Pars2, Gm1979, Gprin2, Msmp, Hnrnpdl,
Cep20, Rpp40, Stag3, Tfdp2, Rfx6, Ift74, Prkd3, Mtfr1, Stat3, Lce3f, Cflar, Nsl1, Tmem147, Rxfp3, Tmem158, Tsga10, Ppif, Fam193a, Fam168b, Mrpl27, Dalrd3, B3gnt2, Ajuba, Kank3, Mcm3ap,
Ralgapb, Crb2, Nrg2, Cerkl, Plod3, Nop58, Ipmk, Tarbp1, Atad1, Nab1, Zfp365, Cyb5d1, Uqcc6, Rab31, H2-DMb1, Gskip, Sipa1l3, Casp14, Cdyl, Hmgn1, Slc9a6, Col4a3, Rwdd3, Slain1, Arhgap1,
Cep19, Nrip2, Sh3pxd2b, Ndufs2, Fbxo33, Hoxd13, Gm20662, Slc2a8, Fgf13, Tspyl3, Galnt2, Slc24a2, Dnah6, Fam131a, Drap1, Lypd5, Chaf1a, Thbd, Itgb7, P3h4, Scarf1, Atp11b, Fmn1, Gdf2, H2ac4,
Tmigd3, Zbtb47, Topbp1, Pwwp3a, Dennd1b, Supt3, Map6d1, Actr6, Zfp950, Hsd17b7, Hemk2, Slc24a3, Ftmt, Ucp1, Pf4, Tubb5, Pcdhga9, Atcay, Ifitm7, Ripply1, Idh3b, Atl2, Gm42669, Otoa, Ciroz,
Eif4e, Oxgr1, Slc12a4, Phgr1, Krtap15-1, Nkrf, Mbd2, Sirt2, S100a8, Rab37, Ehbp1, Kazn, Hpca, Lepr, Ccdc50, Clcn2, 8030474K03Rik, Cd247, Pmpcb, Nfat5, Ddx55, Abca17, Meig1, Cbll1, Axin2,
Lhx5, S100a11, Copg2, Tbcc, Pi16, Coxfa4l3, Lrrc3c, Serpinb7, Fggy, Iqcm, Tmtc4, Pcdhgb4, Sema4b, Kcnk9, Rxylt1, Ripor2, Agtr1a, Slc6a18, Tmem63b, Mcur1, Psd3, Tspan10, Corin, Wfdc15a, Mettl4,
Milr1, Fhl4, Bend3, Spo11, Cd300ld3, Arid3b, Tbl3, Nat8f2, Mrpl38, Nifk, Basp1, C1qtnf3, C2cd4b, Gbp11, Efl1, Slc30a9, Mettl16, Emg1, Tiparp, Fdxr, Slc26a11, Eloc, Ercc5, Gmfb, Ighv1-12,
H2ac6, Mcf2, Ighv1-67, Hsd17b11, Zfp281, Gm27021, Nkx2-5, Rarres2, Kcnb2, Magee1, Fam184b, Cdk2ap1, Ccsap, Myh7b, Zbtb20, Selenov, Smg7, Mthfd1l, Adam18, Lrcol1, H2ac15, Akr1b8, Tnip2, 1700012B07Rik, Paip2,
Fbxo34, Elavl1, Lrrc10b, Sulf2, Slc10a4-ps, Cox7a1, Mctp2, Fbxo48, Zfp777, Bckdk, 4930550C14Rik, Vpreb3, Slc22a8, Ncapg2, Zc3h14, Tbc1d7, Hsd3b7, Wap, Vps29, Mettl24, Alpk2, Fez1, Rpl18, Epb41l5, Rad51ap2,
Krtap28-13, Krtap13-22, Cited2, Cd300e, Gml2, Bbc3, Arap1, Tmem221, Tspyl2, Plppr1, Prorsd1, Elovl6, Nup35, Pelo, Fbxl7, Aldh6a1, Nck1, Zfp618, Pak4, Rgs12, P2rx6, Iqcb1, Neil1, Psmf1, Tars1,
Nek4, Zfp418, Glra3, Zfp37, Rufy2, Ranbp9, Fkbp10, Nckap5, Erlin1, Fen1, Carmil2, Rnase6, Exoc3l2, C1rl, Tob2, Kcnk6, Cog8, Trpm8, Parn, Lrguk, Rttn, Tent2, Vps13b, Szt2, Ypel1,
Hoxd3, Cand1, Pcsk4, Dzip1l, Pitpnm2, Sp7, Bola2, Zfp853, Klrg1, Spin2c, Atp8b2, Camk4, 2610008E11Rik, Entrep2, Adgre1, Dennd4a, Tedc1, Atg16l1, Papss1, Eif4e3, Extl3, Cyb561d1, Exoc1, Otulinl, Zfp81,
Senp8, Atp6v0d2, Rhot2, Wdr86, Parm1, H2-T5, Grin2d, Tank, Ndufa7, Lrrc40, Eif4a2, Agk, Cks2, Hacd2, Cd37, Actn4, Psmd7, Trim36, B230307C23Rik, Slc60a2c, Cdh12, Lamtor2, Lyplal1, Kcnq3, Patj,
Foxp3, Fmo6, Fbxl9, Shisa6, Crygc, Cept1, Cep162, Chn2, Dapk2, Dctn1, Ankrd12, Cyp2j7, Tmem235, Lif, Jak2, Lrrc47, Tmem106a, Synj2bp, Sema6b, Lrrc73, Ppp4c, Odc1, Il6ra, Cr2, Pcolce,
Foxb2, Tpr, Ganab, Rimbp3, Tmem145, Tbx3, A130051J06Rik, Dnajc21, 4933427D06Rik, Rpn1, Pik3r5, Ebf1, Ccdc81, Gpr139, Lrat, Gm6871, Nudt2, Gng7, Uqcrb, Hoxd9, Mrps2, Tmem259, Tcf21, Shisal2a, Gm11939,
Armh3, Fabp5, Mfsd1, Slc4a10, Lonrf1, Col6a5, Nyap2, Noa1, Ikzf2, Gata3un, Lap3, Abca7, Acadsb, Abhd8, Baz1b, Col6a4, Cdh4, Upk3b, Cercam, Nkain2, Zan, Dock2, Armc5, Gsap, Acp1,
Zfp287, Nudt21, Scd1, Plxnb3, Rab11fip4, Sstr4, Rrp15, Birc6, Ncf4, Erbb4, Cdk11b, Pxk, Sycp2l, Lgalsl, Gpr21, Trp53bp2, Usb1, Ak3, Abca13, Zfp41, Alcam, Slc5a2, Ppp1r10, Gemin8, Timd4,
Alyreffm1, Lamc1, Slc38a6, Chst11, Chst13, Kbtbd12, Epcam, Trip10, Tubgcp6, Tctn3, Or51e2, Vsx2, Ankrd13c, Timm23, Ager, Igbp1, Pask, Ccl8, Phlda2, Ppargc1a, Tfpi, Fuca1, Hps6, Pnma8b, Pik3ca,
Cldn19, Sec61bl, Ugt1a2, Gap43, Cbr3, Cbr4, Myo10, Zbtb39, Adap2, Lgals3, Faim2, Mtch1, Tm6sf1, Immt, Pms2, Lrrc14, Cyp2r1, Sec62, Mdc1, Maea, Ahnak, Arhgdia, Ndufc1, Lsm4, Or2w3b,
Il4ra, Echdc3, Gbgt1, Cacna2d4, Nckap5l, Lypla2, Mest, Ghrh, Snrpb2, Igfbpl1, Dtx2, Uqcrq, Map2k2, Naprt, Slit2, Brd10, Slc24a4, Tcta, Nxf2, Polr1a, Snx15, Syt2, Fam178b, Zfp706, 1600014C23Rik,
Trappc3, Bax, Hoxd4, Sh3bp4, Hdac7, Phf21b, Fzd9, Cela2a, Mapk8ip1, Uggt2, Mpp4, Ifit1bl1, Ubxn2b, Strbp, Xpnpep3, Ube4b, Wdr53, Mrpl9, Pcp4l1, Cstb, Pnldc1, Gm13278, Faiml, Suclg2, Sugct,
Tmem234, Nol7, Dync1li2, Nectin4, Lce1c, Dclk3, Ak7, Septin5, Arhgap35, Adamts8, Prrx1, Clstn3, Ceacam19, Emp3, Sh2b3, 2210418O10Rik, Cdc16, Cops2, Zbtb22, Tlcd3b, Camta1, Nanos1, Atp6v0a4, Qng1, Slc43a2,
Atp6v0a1, Prps1l1, Fam114a2, Tmem74b, Knop1, Krt78, Slc39a1, Herc3, Tpp2, Amz2, Tasor2, Cotl1, Sox6, Opcml, Palm, Smad3, Rac2, Pld3, Dglucy, Loricrin, Naca, Taar4, Prss38, Chrnb2, Meis3,
Rab19, Snx30, Fyco1, Dydc1, Gsr, Dhdh, Fbl, Tff3, Nicn1, Megf6, Fam133b, Gm11627, H2-Q1, Phpt1, Arhgef18, Cmpk2, Gnat1, Gpc1, Zscan10, Txlng, Srp14, Abl1, Phf19, Rcl1, Cp,
Med10, Syde2, Znhit1, Phip, Napb, Plscr3, Chd3, Parpbp, Scai, Trim41, Hip1r, Rab8a, St6galnac3, Ica1l, Slc47a2, Slc39a13, Hk1, Spire2, Golga4, Ankrd42, Mxra8, Snrpd3, Tagln2, Fam169b, Slf1,
Egr4, Bag5, Exoc3l4, Mtcl2, Maml3, Kcnn2, Tuba8, Magohb, Rmdn3, Hoxc8, Myo3b, Fahd1, Pard6b, Eci2, Hp1bp3, Tmprss13, Timm17a, Retsat, Areg, Fgf9, Niban3, Vwf, Shcbp1, Gpr151, H2ac23,
Arhgef4, Cep131, Bbs4, Gpalpp1, Trpv3, Invs, Depdc1a, A330070K13Rik, Gtf2h3, Dtd1, Fut10, Dgkh, Aplp1, Spdya, Ptgfr, Tmem41a, Cep76, Smarcd1, Ccnjl, Dnajc7, Gm17604, Snw1, B4galt1, Plpp5, Dffb,
Lrp10, Rnh1, Map3k1, Htr2a, P4ha1, Bpifa1, Lypd1, Rigi, B3gnt8, Slc25a35, Hnrnph3, Ncaph2, Zfp69, Haus1, Kcns3, Rbfa, Gm21863, Syngr1, Kcnn3, Zup1, Ncoa5, Erg, Esrrb, Csrp2, Mrpl14,
Plcb1, Kcnab1, Plekhm2, Zpld2, Tmem151a, Lrrc8c, Ephx4, Txlna, Rap1gds1, Slc24a5, Trbj2-7, Psmg1, Septin7, Rufy3, Sp100, Ddc, Zfp511, Vps11, Pkp2, Farsb, Mamstr, Cd46, Slc37a4, Hsf2bp, Siah3,
Krt23, Lrrn4cl, Kcna7, Tec, Zyx, Pip5kl1, Eif1ad, Nup133, Mapk3, Slc30a7, Tmem232, Ddias, Map3k21, Kcp, Ripk1, Ceacam2, Or1ad6, Vgll3, Tacr2, Lrba, Asgr2, Arl6ip6, F8a, Armc7, Eif4ebp3,
Ubqln4, Nipal2, Pla2g4c, Hsd17b4, Ppm1g, Drc3, Impdh1, Slc39a8, Rnf183, Fli1, Naif1, Cit, Cd180, Ipo8, Zfpm2, Dnal4, Numb, Zbtb40, Myg1, Eno4, Mrps10, Wdr89, Dmrtb1, Kmt2b, Asl,
Asph, Naa12, Ypel3, L3mbtl3, Nrsn1, Apobec4, Zfp518a, Irgm1, Kiss1, Polr3e, Ier5, Naip1, Chic2, Eml5, Pts, Des, Ccdc106, Gltd3, Ak5, Amdhd1, Ankrd13d, Otof, Sac3d1, Churc1, Umps,
Tmem154, Cep68, Dera, Mlph, Slc27a5, Ntrk1, Coro2a, Anxa2, Alg14, R3hdm1, Eloa, Tbx21, Myo3a, Sptbn4, Itgav, Pde6b, S100pbp, Gm20721, Dpf1, Mtnd4, Oard1, Or6e1, Senp5, Psenen, Zfp385a,
Gcnt4, Ankrd24, Krt76, Asb10, Cox7a2, Rpl9, Snn, Zc3h11a, Grtp1, Tpgs2, Zfp937, Zfp92, Zfp1006, Akirin2, Nr2c2ap, Tmem80, Rgl2, Glod4, Bcr, Manba, Lifr, Ero1a, Carns1, Zfp84, Spata31d1e,
Slc7a10, Ctnnd2, Tex22, Clec2l, Fgf5, Cyp1b1, Vegfb, Slc25a43, Sec22a, Gpbp1, Rictor, L3mbtl2, Prim2, Abcf1, Vps72, Polr1h, Edrf1, Fam131b, Myo1f, Lbh, Atp6v1b2, Gad1, Acoxl, Vwa5b2, Ric1,
Mylk2, Cisd1, Lrp3, Or2h2b, Ttc17, Fgfr1, Acly, Onecut2, Kcnj4, Epha7, Bmyc, Ptpa, Igfbp3, Slc7a9, Pard6a, Slc6a7, Paxbp1, Rassf9, Frs3, Ptpn18, Slc38a11, Apln, Vps28, Dennd11, Dhx8,
Kdm1b, Tmem138, Tesmin, Lyzl4, Itga6, Adgrg6, Cops8, Gm43517, Zfp708, H2bc21, Clip2, Taf4, Zfp809, Pcbp3, Lrrc36, Pmm1, Tnfrsf23, Skic2, Vbp1, Polg2, Tnfaip8l1, Chrac1, Col6a6, Enoph1, Popdc1,
Sppl2c, Map2k1, Wdr72, Ankrd60, Phtf1, Ovol1, Prkag1, Creb5, Chchd2l2, Ncor2, Arfgef3, Wbp11, Gosr1, Nrn1l, Mgst1, Ube2g2, Gpi1, Col4a1, Lrrc7, Myl12b, Csgalnact1, Nedd1, Pagr1a, Tuba3a, Mrpl44,
Zscan29, Tmem238l, Rngtt, Rpl11, Lilra6, Carhsp1, Cplane1, Mto1, St8sia4, Kif21b, Zfp341, Ano7, Cldn9, Podxl, Syne3, Sec14l4, Mast4, Mmgt1, Lemd2, Adrb1, Sema4d, Hhipl2, Cfap47, Ace, Ipo11,
Pls3, Kcne2, Il4, Cfap46, Hsp90ab1, Ccl3, Cldn20, Stk38, Rab11fip2, Cenpx, Ankrd54, Triml2, Ippk, Clstn1, Tekt2, Sec23ip, Hpd, Arih2, Dennd2a, Prpf4, Dkc1, Tmem47, Trim56, Cyth2, Dcaf17,
Cfap300, Tet3, 4930544G11Rik, Rabgap1, Umodl1, Mettl26, Kif6, Trpc3, Otol1, Cpsf1, Jade2, Clec1a, Tmem45b, Arl9, Fign, Slc2a3, Secisbp2, Cwc22, Anapc15, Zfp521, Tmem178, Hgs, Tacc3, Chid1, Ftl1,
Etv2, Rnf227, Cand2, Mettl14, Ncs1, Ablim3, Fig4, Il10rb, Ddah2, Krt26, Vps9d1, Daw1, Sirt7, Ofd1, Efcab7, Sack1c, Has1, Fbxo11, Hnf1a, Mpc2, Inpp5d, Jmy, Dipk1c, Tpmt, Ccdc33,
Sbk2, Gpr156, Slc25a31, Or52b4, Rbm26, Cntfr, Tango6, Pcdha1, Lypd3, Kbtbd2, Zkscan4, Nalcn, Rtn4rl1, Adcy2, Ccdc149, Gm9776, Mdfi, Pcsk1, Itgam, Ms4a7, Fam20b, Slc25a36, Tnnt3, Zscan25, Cep44,
Anxa9, Galnt18, Fam187a, Kcns2, Flywch2, Lpcat3, Cebpg, Olig1, Pcdhb19, Tex13b, Gpr142, Prx, Tspan14, Ctns, Lhcgr, Arhgap6, Slc33a1, Pirt, Mars1, Srrm3, Prss57, Tma16, Srcap, Cstl1, Sgk3,
Dapk3, A230052G05Rik, Srsf10, Plk1, Crybg1, Shox2, Dnajb12, Cdr2, Chrna9, Tsg101, Pde7a, Marchf10, Gm26566, Hoxb4, Dnajc17, Riox2, Fam117b, Tmem132a, Rps29, Khnyn, Rai1, Or14j1, Gtpbp6, Cpne8, Acsm3,
Ece1, 2310009B15Rik, Hdgfl2, Fbxl12, Cyyr1, Sh2d4b, Kcnc3, Slc16a1, Sf3b6, Unk, Or6b3, Hnrnpa1, Ticam2, Ston1, Sh3bgrl, Aagab, Klf17, Casp9, Bach1, Ulk2, Crls1, Asb1, Adcy5, Rhoh, Mphosph10,
Ssmem1, Ankrd40, Plekhb1, Cdyl2, Zfp423, St13, Trim9, Serinc5, Or2b11, Dctn6, Atp6v1e1, Rbpms2, Egf, Trim6, Prkd2, Cnga1, Gm12185, Efcab10, Cxadr, Hmgb1, Dnal1, Fadd, Paf1, Xxylt1, Tomm7,
Pid1, Fam170b, Rexo2, Rarres1, Gpr19, H2bc27, Ddah1, Ggnbp2, Ints6l, Stx18, Otud1, Dynlrb1, Phyhip, Tafa2, Rab6a, Ooep, Xbp1, Anxa7, Zfp280b, Satb2, Ntaq1, Grk3, Afdn, Mei1, Mmp24,
Fgf20, Naa11, Khsrp, Dnajb3, Hic1, Mogs, Colgalt2, Pax9, Mctp1, Evi5, Ikbkb, Slc25a24, Slc39a5, Dennd2b, Ddx39a, Rab11fip1, Plagl1, Rhd, Vwc2l, A330017A19Rik, Snrpn, Ccbe1, Casd1, Parp3, Mink1,
Maml1
